Organism: Homo sapiens
Source: Harmonizome dataset Reactome Pathways 2024
Set type: pathway
Association: protein-pathway associations from curated pathways
Measurement: association by literature curation

Genes (211):
ABHD3, ABHD4, ACHE, ACP6, AGK, AGPAT1, AGPAT2, AGPAT3, AGPAT4, AGPAT5, ALPI, ARF1, ARF3, AWAT2, BCHE, BMX, CDIPT, CDS1, CDS2, CEPT1, CHAT, CHKA, CHKB, CHPT1, CPNE1,
CPNE3, CPNE6, CPNE7, CRLS1, CSNK2A1, CSNK2A2, CSNK2B, DDHD1, DDHD2, DGAT1, DGAT2, DGAT2L6, DUSP23, ENPP6, ETNK1, ETNK2, ETNPPL, FIG4, GDE1, GDPD1, GDPD3, GDPD5, GNPAT, GPAM, GPAT2,
GPAT3, GPAT4, GPCPD1, GPD1, GPD1L, GPD2, HADHA, HADHB, INPP4A, INPP4B, INPP5D, INPP5E, INPP5F, INPP5J, INPP5K, INPPL1, LCLAT1, LIPH, LIPI, LPCAT1, LPCAT2, LPCAT3, LPCAT4, LPGAT1, LPIN1,
LPIN2, LPIN3, MBOAT1, MBOAT2, MBOAT7, MFSD2A, MGLL, MIGA1, MIGA2, MTM1, MTMR1, MTMR10, MTMR12, MTMR14, MTMR2, MTMR3, MTMR4, MTMR6, MTMR7, MTMR8, MTMR9, OCRL, OSBPL10, OSBPL5, OSBPL8,
PCTP, PCYT1A, PCYT1B, PCYT2, PEMT, PGS1, PHOSPHO1, PI4K2A, PI4K2B, PI4KA, PI4KB, PIK3C2A, PIK3C2B, PIK3C2G, PIK3C3, PIK3CA, PIK3CB, PIK3CD, PIK3CG, PIK3R1, PIK3R2, PIK3R3, PIK3R4, PIK3R5, PIK3R6,
PIKFYVE, PIP4K2A, PIP4K2B, PIP4K2C, PIP4P1, PIP5K1A, PIP5K1B, PIP5K1C, PISD, PITPNB, PITPNM1, PITPNM2, PITPNM3, PLA1A, PLA2G10, PLA2G12A, PLA2G15, PLA2G1B, PLA2G2A, PLA2G2D, PLA2G2E, PLA2G2F, PLA2G3, PLA2G4A, PLA2G4B,
PLA2G4C, PLA2G4D, PLA2G4E, PLA2G4F, PLA2G5, PLA2G6, PLA2R1, PLAAT1, PLAAT2, PLAAT3, PLAAT4, PLAAT5, PLB1, PLBD1, PLD1, PLD2, PLD3, PLD4, PLD6, PLEKHA1, PLEKHA2, PLEKHA3, PLEKHA4, PLEKHA5, PLEKHA6,
PLEKHA8, PNPLA2, PNPLA3, PNPLA6, PNPLA7, PNPLA8, PTDSS1, PTDSS2, PTEN, PTPN13, RAB14, RAB4A, RAB5A, RUFY1, SACM1L, SBF1, SBF2, SELENOI, SLC44A1, SLC44A2, SLC44A3, SLC44A4, SLC44A5, STARD10, STARD7,
SYNJ1, SYNJ2, TAFAZZIN, TIPE1, TIPE2, TIPE3, TMEM86B, TNFAIP8, TPTE, TPTE2, VAC14

Gene list: Phospholipid metabolism
Link: https://reactome.org/PathwayBrowser/#/R-HSA-1483257
